KLM1 PANCREAS
Homo sapiens, Enrichr library Cancer Cell Line Encyclopedia

Set type: genes highly expressed in a cancer cell line relative to other lines
Resource: https://portals.broadinstitute.org/ccle/home

Genes (116):
- ALOX15 (arachidonate 15-lipoxygenase)
- ANAPC2 (anaphase promoting complex subunit 2)
- AP1B1 (adaptor related protein complex 1 subunit beta 1)
- ARAF (A-Raf proto-oncogene, serine/threonine kinase)
- ARHGAP23 (Rho GTPase activating protein 23)
- ARMC5 (armadillo repeat containing 5)
- BMP5 (bone morphogenetic protein 5)
- C1QTNF6 (C1q and TNF related 6)
- CACNG4 (calcium voltage-gated channel auxiliary subunit gamma 4)
- CASQ2 (calsequestrin 2)
- CCDC120 (coiled-coil domain containing 120)
- CD8A (CD8 subunit alpha)
- CDH5 (cadherin 5)
- CDK16 (cyclin dependent kinase 16)
- CDK9 (cyclin dependent kinase 9)
- CEL (carboxyl ester lipase)
- CES1P1 (carboxylesterase 1 pseudogene 1)
- CHRM3 (cholinergic receptor muscarinic 3)
- CHTF8 (chromosome transmission fidelity factor 8)
- CITED4 (Cbp/p300 interacting transactivator with ED-rich tail 4)
- CLDN9 (claudin 9)
- CLTRN (collectrin, amino acid transport regulator)
- CNOT3 (CCR4-NOT transcription complex subunit 3)
- CRACDL (CRACD like)
- CXCR2 (C-X-C motif chemokine receptor 2)
- CYP11B2 (cytochrome P450 family 11 subfamily B member 2)
- DHX38 (DEAH-box helicase 38)
- DLK2 (delta like non-canonical Notch ligand 2)
- DPPA2 (developmental pluripotency associated 2)
- ELK1 (ETS transcription factor ELK1)
- FGFR3 (fibroblast growth factor receptor 3)
- FMO9P (flavin containing dimethylaniline monoxygenase 9, pseudogene)
- FPGS (folylpolyglutamate synthase)
- GABRP (gamma-aminobutyric acid type A receptor subunit pi)
- GGT6 (gamma-glutamyltransferase 6)
- GSG1 (germ cell associated 1)
- HCAR1 (hydroxycarboxylic acid receptor 1)
- HMGCLL1 (3-hydroxy-3-methylglutaryl-CoA lyase like 1)
- ICMT-DT (ICMT divergent transcript)
- IL36RN (interleukin 36 receptor antagonist)
- IRF6 (interferon regulatory factor 6)
- KCNK2 (potassium two pore domain channel subfamily K member 2)
- KHDC1L (KH domain containing 1 like)
- KRT4 (keratin 4)
- KRT5 (keratin 5)
- LINC01465 (long independently transcribed non-coding RNA 1465)
- LINC01816 (long independently transcribed non-coding RNA 1816)
- LOC100128840
- LOC100128881
- LOC100505839
- LOC100507033
- LOC100507221 (uncharacterized LOC100507221)
- LOC255167
- LOC283335
- LRRC71 (leucine rich repeat containing 71)
- LY6D (lymphocyte antigen 6 family member D)
- LYNX1 (Ly6/neurotoxin 1)
- LYPD5 (LY6/PLAUR domain containing 5)
- MAGEB2 (MAGE family member B2)
- MED22 (mediator complex subunit 22)
- MINK1 (misshapen like kinase 1)
- MMP12 (matrix metallopeptidase 12)
- MOCS3 (molybdenum cofactor synthesis 3)
- MTHFSD (methenyltetrahydrofolate synthetase domain containing)
- MTSS2 (MTSS I-BAR domain containing 2)
- NOL6 (nucleolar protein 6)
- NPLOC4 (NPL4 homolog, ubiquitin recognition factor)
- NTN1 (netrin 1)
- OTUB1 (OTU deubiquitinase, ubiquitin aldehyde binding 1)
- PADI3 (peptidyl arginine deiminase 3)
- PCDH19 (protocadherin 19)
- PCNX3 (pecanex 3)
- PGAP2 (post-GPI attachment to proteins 2)
- PHYHD1 (phytanoyl-CoA dioxygenase domain containing 1)
- PLEKHG6 (pleckstrin homology and RhoGEF domain containing G6)
- POLR1A (RNA polymerase I subunit A)
- PRICKLE3 (prickle planar cell polarity protein 3)
- PRSS27 (serine protease 27)
- PSMB2 (proteasome 20S subunit beta 2)
- PXN (paxillin)
- RANBP10 (RAN binding protein 10)
- RBBP8NL (RBBP8 N-terminal like)
- RBM10 (RNA binding motif protein 10)
- RNF19B (ring finger protein 19B)
- RYR1 (ryanodine receptor 1)
- SAGE1 (sarcoma antigen 1)
- SALL4 (spalt like transcription factor 4)
- SAMD10 (sterile alpha motif domain containing 10)
- SCAF1 (SR-related CTD associated factor 1)
- SLC35A2 (solute carrier family 35 member A2)
- SMARCD1 (SWI/SNF related BAF chromatin remodeling complex subunit D1)
- SMIM11 (small integral membrane protein 11)
- SMYD5 (SMYD family member 5)
- SOX15 (SRY-box transcription factor 15)
- SPOUT1 (SPOUT domain containing methyltransferase 1)
- SPTBN2 (spectrin beta, non-erythrocytic 2)
- SYT5 (synaptotagmin 5)
- TMEM203 (transmembrane protein 203)
- TMPRSS13 (transmembrane serine protease 13)
- TNRC18 (trinucleotide repeat containing 18)
- TNS4 (tensin 4)
- TP63 (tumor protein p63)
- TRMT61A (tRNA methyltransferase 61A)
- TTC31 (tetratricopeptide repeat domain 31)
- TXK (TXK tyrosine kinase)
- UBE4B (ubiquitination factor E4B)
- UPK2 (uroplakin 2)
- USP5 (ubiquitin specific peptidase 5)
- WDR5 (WD repeat domain 5)
- WIPF2 (WAS/WASL interacting protein family member 2)
- ZBTB7B (zinc finger and BTB domain containing 7B)
- ZC3H18 (zinc finger CCCH-type containing 18)
- ZDHHC5 (zDHHC palmitoyltransferase 5)
- ZFP42 (ZFP42 zinc finger protein)
- ZNF385A (zinc finger protein 385A)
- ZNF488 (zinc finger protein 488)
